GO term: regulation of cytoplasmic translation
Species: Rattus norvegicus
Database: Gene Ontology annotations
Description: Any process that modulates the frequency, rate or extent of cytoplasmic translation.
Identifier: GO:2000765
Parent terms: is a regulation of translation
Regulates: regulates cytoplasmic translation
Child terms with annotated genes: regulation of cytoplasmic translational initiation (10); regulation of cytoplasmic translation in response to stress (2); negative regulation of cytoplasmic translation (16); positive regulation of cytoplasmic translation (19)
Aspect: biological process
Evidence codes: IEA electronic annotation; ISO sequence orthology

Genes annotated directly (4):
- Dhx9 (DExH-box helicase 9): involved in, IEA; ISO
- Prrc2a (proline-rich coiled-coil 2A): involved in, ISO
- Prrc2b (proline-rich coiled-coil 2B): involved in, IEA; ISO
- Zfp385a (zinc finger protein 385A): acts upstream of or within, ISO

Further genes annotated to more specific terms (43):
Akt2, Alkbh3, Cnbp, Cpeb1, Cpeb2, Cpeb3, Cpeb4, Csde1, Dap, Dapl1, Dhx36, Eef2, Eif2ak2, Eif2ak4, Fmr1, Habp4, Hhex, Hnrnpd, Hnrnpu, Htatip2, Igf2bp1, Impact, Lin28a, Mettl3, Nck1,
Nmnat2, Npm1, Pabpc1, Paip1, Parp16, Piwil2, Pkm, Pkp1, Rbm24, Rpl13a, Serbp1, Sh3bgrl, Syncrip, Unk, Ybx1, Ybx3, Ythdf2, Zcchc13
